Organism: Homo sapiens
Source: Enrichr library Elsevier Pathway Collection
Set type: genes taking part in a curated pathway
Resource: http://www.transgene.ru/disease-pathways/

Genes (17):
NGF NTF3 PDPK1 NTRK3 NTRK1 NTF4 IRS1 SHC1 PTK2B SRC BDNF ITPR1 GAB1 PLCG1 SLC18A3 IRS2 NTRK2

Gene list: NTRK1/2/3 -> Acetylcholine Production
